# RNA endonuclease activity producing 5'-phosphomonoesters, hydrolytic mechanism

Organism: Macaca mulatta
Source: Gene Ontology annotations
Aspect: molecular function
Evidence codes: IBA biological aspect of ancestor; IEA electronic annotation

Catalysis of the hydrolysis of ester linkages within ribonucleic acids by creating internal breaks to yield 5'-phosphomonoesters.

Genes annotated directly (4):
- AGO2 (argonaute RISC catalytic component 2): enables, IEA
- DICER1 (dicer 1, ribonuclease III): enables, IEA
- ELAC1 (elaC ribonuclease Z 1): enables, IEA
- PLD6 (phospholipase D family member 6): enables, IBA

Further genes annotated to more specific terms (44):
- A0A5F7ZX02
- A0A5F7ZA72
- RPP30 (ribonuclease P/MRP subunit p30)
- DROSHA (drosha ribonuclease III)
- A0A5F7ZKA1
- RNASEH2A (ribonuclease H2 subunit A)
- A0A5F8ARJ5
- A0A5F8AFW1
- ELAC2 (elaC ribonuclease Z 2)
- NUDT16 (nudix hydrolase 16)
- A0A5F8AGV2
- A0A5F7ZZ33
- A0A5F8A5A2
- NUDT12 (nudix hydrolase 12)
- A0A5F7ZIA3
- A0A5F8A0F8
- DBR1 (debranching RNA lariats 1)
- A0A5F7ZPG5
- A0A5F7ZV64
- A0A5F8A7E5
- RPP40 (ribonuclease P/MRP subunit p40)
- A0A5F7ZBV9
- FEN1 (flap structure-specific endonuclease 1)
- A0A5F8A103
- A0A5F7Z7S6
- A0A5F8AGL5
- NYNRIN (NYN domain and retroviral integrase containing)
- POP1 (POP1 homolog, ribonuclease P/MRP subunit)
- RNASEH1 (ribonuclease H1)
- A0A5F8ALF4
- MRPL44 (mitochondrial ribosomal protein L44)
- A0A5F7Z8Z3
- POP5 (POP5 ribonuclease P/MRP subunit)
- A0A5F8AR17
- A0A5F7ZDG8
- PRORP (protein only RNase P catalytic subunit)
- POP7 (POP7 homolog, ribonuclease P/MRP subunit)
- A0A5F7ZY91
- A0A5F7ZZ89
- RPP38 (ribonuclease P/MRP subunit p38)
- A0A5F8ACK1
- A0A5F7ZWL7
- AGO3 (argonaute RISC catalytic component 3)
- A0A5F8ALL2

Identifier: GO:0016891
Synonyms: endoribonuclease activity, producing 5'-phosphomonoesters
Parent terms: is a RNA endonuclease activity; is a hydrolase activity, acting on ester bonds
Child terms with annotated genes: RNA-DNA hybrid ribonuclease activity (30); ribonuclease III activity (3); ribonuclease P activity (7); RNA lariat debranching enzyme activity (1); 3'-tRNA processing endoribonuclease activity (2); endoribonuclease activity, cleaving siRNA-paired mRNA (1); endoribonuclease activity, cleaving miRNA-paired mRNA (2); phosphodiesterase decapping endonuclease activity (2)
